Gene set: H3K4me3_Skeletal Muscle (part 1 of 2)
Species: Homo sapiens
Database: Harmonizome dataset Roadmap Epigenomics Histone Modification Site Profiles
Set type: histone modification site profile
Association: gene-histone modification site profile associations by modification of histone near gene in cell or tissue
Measurement: histone DNA-binding by ChIP-seq

Genes (4448):
AACS, AARD, AARS2, AASDH, ABAT, ABCA17P, ABCA3, ABCB7, ABCB8, ABCC13, ABCD3, ABCG2, ABCG4, ABHD17B, ABHD17C, ABHD5, ABITRAM, ABL2, ABO, ABRAXAS1, ABT1, ABTB1, ACACA, ACAD10, ACAD8,
ACADL, ACADS, ACADSB, ACAT2, ACIN1, ACO1, ACOT1, ACOT13, ACOT4, ACOT7, ACOT8, ACP1, ACRBP, ACSL4, ACSL6, ACSM3, ACSM5, ACTA1, ACTN3, ACTR10, ACTR2, ACTR3C, ACTR5, ACTR6, ACVR1C,
ACY1, ACY3, ADAM15, ADAM23, ADAM32, ADAMTS12, ADAMTS14, ADAMTS17, ADAMTS20, ADAMTS3, ADAMTS4, ADAMTS7, ADAMTSL1, ADAMTSL5, ADAP2, ADCK1, ADCY5, ADCY6, ADGB, ADGRV1, ADH1B, ADH5, ADI1, ADIPOR2, ADPGK,
ADPRH, ADPRM, ADRA1A, ADRA2B, AFDN, AFDN-DT, AFG1L, AFG3L1P, AFTPH, AGA, AGBL2, AGBL4, AGBL5, AGFG2, AGK, AGPAT5, AHCTF1, AHI1, AHI1-DT, AHSA1, AIDA, AIRIM, AK5, AK7, AK8,
AK9, AKAP10, AKAP11, AKAP13, AKAP7, AKR1B1, AKR1E2, AKR7A2, AKR7A3, AKT1S1, AKTIP, ALAS1, ALDH1L1, ALDH6A1, ALDOA, ALDOC, ALG1, ALG10, ALG10B, ALG12, ALG14, ALG3, ALG6, ALG8, ALK,
ALKAL1, ALKBH1, ALKBH3, ALKBH6, ALMS1, ALOX5, ALS2CL, ALX1, ALX4, ALYREF, AMDHD1, AMER2, AMIGO2, AMIGO3, AMZ2, AMZ2P1, ANAPC1, ANAPC10, ANAPC11, ANAPC13, ANAPC15, ANAPC2, ANAPC4, ANG, ANK2,
ANKDD1A, ANKEF1, ANKIB1, ANKMY2, ANKRA2, ANKRD11, ANKRD13D, ANKRD2, ANKRD20A5P, ANKRD26, ANKRD27, ANKRD28, ANKRD29, ANKRD36, ANKRD36B, ANKRD36BP2, ANKRD40, ANKRD42, ANKRD44, ANKRD49, ANKRD52, ANKRD53, ANKRD6, ANKRD63, ANKS1B,
ANKS3, ANLN, ANO10, ANPEP, AOPEP, AP1AR, AP1M1, AP1S2, AP1S3, AP3B1, AP3B2, AP3S1, AP4B1, AP4E1, AP5M1, AP5S1, AP5Z1, APAF1, APBA1, APBA3, APBB1, APBB2, APBB3, APEX1, APH1B,
APLP2, APOBEC3B, APOBEC3F, APOBEC3G, APOE, APOM, APOO, APPL1, APRT, APTX, AQP11, AQP3, AQP4, ARAP1, ARB2A, ARF4, ARFGAP1, ARFGAP3, ARFGEF3, ARFIP1, ARFRP1, ARG2, ARHGAP12, ARHGAP19, ARHGAP19-SLIT1,
ARHGAP22, ARHGAP33, ARHGAP44, ARHGAP5, ARHGDIA, ARHGEF10L, ARHGEF18, ARHGEF2, ARHGEF28, ARHGEF39, ARHGEF7, ARHGEF9, ARID3B, ARID4A, ARID4B, ARID5B, ARL1, ARL16, ARL2, ARL2-SNX15, ARL2BP, ARL3, ARL5C, ARL6, ARL6IP1,
ARL6IP6, ARL8A, ARMC1, ARMC10, ARMC3, ARMC6, ARMC7, ARMCX4, ARMH1, ARMH4, ARNT2, ARPC1B, ARPC4, ARPC4-TTLL3, ARSA, ARSD, ARSK, ARV1, AS3MT, ASAH2B, ASAP1, ASB1, ASB13, ASB16, ASB16-AS1,
ASB3, ASB7, ASCC2, ASCC3, ASF1A, ASH2L, ASIC1, ASNS, ASPHD2, ASPM, ASRGL1, ASTE1, ASXL3, ATAD2B, ATAD3A, ATAD3B, ATAD5, ATE1, ATF1, ATG10, ATG12, ATG13, ATG16L2, ATG2B, ATG3,
ATG4C, ATG4D, ATG9A, ATOH1, ATOH8, ATOX1, ATP10D, ATP13A2, ATP1A1-AS1, ATP2A3, ATP5F1C, ATP5MC1, ATP5MC2, ATP5MJ, ATP5PD, ATP5PO, ATP6AP1, ATP6AP2, ATP6V0B, ATP6V0D1, ATP6V1D, ATP6V1H, ATP7B, ATP8B1, ATP9A,
ATPAF1, ATPSCKMT, ATRX, ATXN1L, ATXN7L1, AUNIP, AUP1, AURKB, AUTS2, AVEN, AXDND1, AXIN1, B3GALNT1, B3GALT2, B3GAT3, B3GLCT, B3GNT4, B3GNT9, B4GALNT3, B4GALT6, B9D1, B9D2, BAALC, BAALC-AS2, BABAM2,
BAG1, BAG4, BANF1, BASP1, BATF2, BATF3, BAX, BBIP1, BBOF1, BBS1, BBS12, BCAS3, BCAT2, BCCIP, BCKDHA, BCKDHB, BCL11A, BCL2L11, BCL2L12, BCO1, BDKRB1, BDNF-AS, BEND5, BEND6, BEX2,
BICD1, BICRAL, BIK, BLM, BLMH, BLOC1S5, BLOC1S5-TXNDC5, BLTP2, BMAL2, BMI1, BMP2, BMP3, BMPR1B, BNIP1, BNIP3L, BOC, BOD1L1, BOK, BOK-AS1, BOLA3, BOLA3-DT, BOP1, BORA, BPHL, BPNT1,
BRAP, BRCA1, BRD3OS, BRD8, BRD9, BRF2, BRINP2, BRIP1, BRIX1, BRK1, BRME1, BRMS1L, BROX, BSN, BSN-DT, BST1, BTBD10, BTBD2, BTBD6, BTBD7, BTBD8, BTD, BTF3L4, BTN2A2, BTRC,
BUB1, BUB1B, BUD31, BZW2, C12orf60, C14orf119, C14orf132, C14orf39, C15orf40, C16orf46, C17orf75, C18ORF21, C18orf54, C19orf25, C19orf44, C19orf47, C19orf48P, C1GALT1, C1GALT1C1, C1orf174, C1orf220, C1orf53, C1orf74, C1QL4, C1QTNF1,
C1QTNF2, C1QTNF4, C1RL-AS1, C21orf58, C22orf23, C2CD3, C2orf42, C3orf38, C3orf52, C3orf70, C3orf80, C4orf36, C4orf46, C5orf22, C5orf34, C5orf52, C5orf63, C6orf118, C6orf52, C8orf33, C8orf82, C9orf163, C9orf78, C9orf85, CA13,
CA14, CA5B, CAAP1, CAB39L, CABCOCO1, CABIN1, CABLES1, CABLES2, CACFD1, CACHD1, CACNA1D, CACNA2D2, CACNA2D3, CACNA2D4, CACNB4, CACTIN, CACTIN-AS1, CADPS2, CALCB, CALCR, CAMK1D, CAMK2N2, CAMK4, CAMTA2, CANX,
CAPN10, CAPN15, CAPRIN2, CAPZA1, CARD19, CARF, CARMIL3, CASC15, CASK, CASP6, CASP8, CASS4, CASTOR1, CATSPERE, CATSPERZ, CBFA2T2, CBY1, CC2D1A, CC2D2B, CCBE1, CCDC121, CCDC122, CCDC124, CCDC13, CCDC134,
CCDC136, CCDC137, CCDC138, CCDC141, CCDC144BP, CCDC15, CCDC150, CCDC167, CCDC169, CCDC169-SOHLH2, CCDC170, CCDC171, CCDC175, CCDC180, CCDC181, CCDC184, CCDC191, CCDC24, CCDC28B, CCDC34, CCDC38, CCDC39, CCDC43, CCDC47, CCDC57,
CCDC6, CCDC61, CCDC74A, CCDC82, CCDC83, CCDC85B, CCDC87, CCDC97, CCKBR, CCNA1, CCNA2, CCNB1, CCNB2, CCND2, CCNE2, CCNH, CCNJL, CCNK, CCNL2, CCNP, CCNQ, CCNT2, CCPG1, CCRL2, CCS,
CCSAP, CCT5, CCT6A, CCT6A2P, CCT6B, CCZ1, CCZ1B, CD209, CD2BP2, CD320, CD37, CD52, CD86, CD8A, CD99P1, CDAN1, CDC123, CDC14B, CDC16, CDC20, CDC23, CDC25A, CDC25C, CDC26, CDC37L1,
CDC42BPB, CDC42EP5, CDC6, CDC7, CDCA4, CDCA5, CDCA7, CDCA7L, CDH11, CDH24, CDIN1, CDK1, CDK10, CDK19, CDK5R1, CDK5RAP2, CDK7, CDKL1, CDKL2, CDKL5, CDKN2B, CDKN3, CDS1, CEBPZ, CELSR2,
CENATAC, CENPA, CENPBD1P, CENPE, CENPF, CENPH, CENPL, CENPM, CENPO, CENPQ, CENPV, CENPW, CEP104, CEP126, CEP131, CEP135, CEP152, CEP170B, CEP19, CEP250, CEP295, CEP43, CEP55, CEP57, CEP63,
CEP70, CEP72, CEP76, CEP78, CEP83, CEP89, CERCAM, CERK, CERKL, CERS4, CES1P1, CETN3, CFAP119, CFAP144, CFAP161, CFAP206, CFAP20DC, CFAP221, CFAP251, CFAP263, CFAP298, CFAP300, CFAP36, CFAP410, CFAP418,
CFAP43, CFAP44, CFAP61, CFAP69, CFAP70, CFAP92, CFD, CGGBP1, CGN, CGNL1, CHAC1, CHAC2, CHAMP1, CHCHD4, CHCHD5, CHCHD6, CHCHD7, CHD6, CHD7, CHDH, CHEK2, CHERP, CHFR, CHKB, CHKB-CPT1B,
CHLSN, CHM, CHMP1A, CHMP1B, CHMP4A, CHMP5, CHRD, CHRDL2, CHRNA5, CHRNA7, CHRND, CHST13, CHST14, CHST15, CHST2, CHST6, CHTF18, CHTF8, CIAO1, CIB1, CIDEA, CIDEB, CIDECP1, CILP, CIMAP3,
CIMIP2C, CIMIP6, CISD2, CISD3, CIT, CITED1, CIZ1, CKAP2L, CKAP5, CKS2, CLASP2, CLBA1, CLCC1, CLCN7, CLDN1, CLDN23, CLEC3B, CLGN, CLHC1, CLIP1, CLIP3, CLN6, CLPTM1L, CLPX, CLSPN,
CLUHP3, CLVS2, CLXN, CLYBL, CMC1, CMC4, CMPK1, CMSS1, CMTM4, CMTM6, CMTM8, CMTR1, CNIH3, CNOT9, CNPY2, CNPY4, CNTFR, CNTN1, CNTN4, CNTNAP2, COA4, COG7, COL12A1, COL23A1, COL24A1,
COL25A1, COL27A1, COL28A1, COL4A1, COL4A2, COL7A1, COMMD10, COMMD4, COPE, COPG2, COPS2, COPS7A, COPS9, COPZ1, COQ2, COQ3, COQ4, COQ5, COQ7, CORO2A, CORO2B, COX11, COX5B, CPA5, CPEB1,
CPEB3, CPLANE2, CPNE8, CPSF7, CPTP, CPVL, CPXM1, CR1L, CR2, CRABP2, CRACDL, CRACR2A, CREBRF, CREG2, CRELD2, CRIP2, CRPPA, CRYAB, CS, CSF2RA, CSF2RB, CSF3R, CSGALNACT2, CSNK1G1, CSNK1G2,
CSNK2A2, CSPG4, CSTF2, CSTPP1, CTH, CTNNA1, CTNNA3, CTSA, CTSF, CTSK, CTSV, CTTN, CTU1, CWC15, CWC25, CXADR, CXCL1, CXCL3, CXCL5, CXorf58, CYB561, CYB561A3, CYB561D2, CYB5B, CYB5R2,
CYBA, CYCS, CYFIP1, CYP26A1, CYP2R1, CYP39A1, CYP4F12, CYP4V2, CYP4X1, CYRIB, CYTH1, CZIB, DACH2, DACT1, DACT3, DAP, DAPK3, DAPP1, DARS1, DARS2, DBF4B, DBT, DCAF1, DCAF4, DCAF5,
DCAF6, DCBLD2, DCHS1, DCHS2, DCLRE1B, DCTD, DCTN6, DCTPP1, DDIT3, DDX11, DDX11L2, DDX23, DDX27, DDX46, DDX49, DDX5, DDX51, DDX52, DDX54, DDX55, DDX59, DDX60, DDX60L, DEAF1, DEF8,
DEMA1, DENND10, DENND10P1, DENND4A, DENND5A, DENND6B, DENR, DEPDC1, DEPDC1B, DEPDC5, DERA, DERL3, DESI1, DEUP1, DFFB, DGAT1, DGKI, DGKQ, DHCR24, DHDDS, DHDH, DHFR, DHRS12, DHRS13, DHRS4L2,
DHTKD1, DHX29, DHX57, DIDO1, DIP2C, DIPK1A, DIRAS2, DIRAS3, DISC2, DISP2, DKC1, DKK1, DLEU7, DLGAP1, DLGAP5, DLX2, DLX4, DLX5, DMAP1, DMD, DMWD, DNA2, DNAAF19, DNAAF3, DNAAF4-CCPG1,
DNAAF5, DNAAF6, DNAAF8, DNAH11, DNAH14, DNAH6, DNAH7, DNAH9, DNAI3, DNAI4, DNAJB2, DNAJC10, DNAJC11, DNAJC12, DNAJC14, DNAJC18, DNAJC22, DNAJC27, DNAJC27-AS1, DNAJC28, DNAL1, DNAL4, DNLZ, DNM3, DNMT3A,
DNPEP, DNPH1, DNTTIP1, DOCK1, DOCK10, DOCK3, DOCK5, DOCK6, DOCK8-AS1, DOCK9, DOK1, DOK4, DOK7, DOLK, DONSON, DOP1A, DPAGT1, DPCD, DPEP2, DPH6, DPP3, DPY19L2, DPY19L2P2, DPY19L2P4, DPY19L3,
DPY19L4, DPY30, DPYSL2, DRC11, DRC2, DRC3, DRC5, DRC9, DRD1, DROSHA, DSCC1, DSN1, DSP, DTD2, DTL, DTWD2, DTX3L, DUOX1, DUOXA1, DUS1L, DUS3L, DUSP12, DUSP13B, DUSP18, DUSP2,
DUSP4, DUT, DXO, DYM, DYNC2I2, DYNC2LI1, DYNLRB2, DYNLT2, DYNLT2B, DYNLT3, DYNLT5, DYRK3, DZANK1, E2F4, E2F5, E2F7, EAF2, EBF2, EBP, EBPL, ECD, ECHS1, ECI1, ECI2, ECM2,
ECRG4, ECT2L, EDEM1, EDEM3, EDF1, EDRF1, EEF1A1, EEF1A2, EEF1AKMT1, EEF1AKMT3, EEF1E1, EEF1E1-BLOC1S5, EEF2, EEF2KMT, EFCAB12, EFCAB6, EFEMP2, EFHD1, EFL1, EFNA5, EFTUD2, EGFEM1P, EHHADH, EIF1AD, EIF1AY,
EIF2B1, EIF2B2, EIF2B4, EIF2S1, EIF3E, EIF3I, EIF3J, EIF3K, EIF5B, ELAC2, ELAVL2, ELL3, ELMOD1, ELMOD2, ELOF1, ELOVL1, ELOVL3, ELOVL7, ELP1, ELP2, ELP4, EMB, EMBP1, EMC3, EMC7,
EMID1, EML5, EMSY, EN1, ENHO, ENKD1, ENO4, ENOSF1, ENOX2, ENSA, ENTPD3, ENTPD4, ENTPD5, ENTPD7, ENTR1, EOLA1, EOMES, EP400P1, EPB41, EPB41L4A, EPC1, EPC2, EPG5, EPHA5, EPHA6,
EPHB6, EPHX2, EPOP, EPS8L2, ERAL1, ERAP1, ERBB3, ERC1, ERCC1, ERCC2, ERCC4, ERCC6, ERCC6L, ERCC6L2, ERCC6L2-AS1, ERCC8, EREG, ERG, ERGIC2, ERI2, ERICH3, ERICH6, ERLEC1, ERLIN1, ERMAP,
ERMARD, ERN1, ERO1B, ERP29, ERP44, ERV3-1, ERVFRD-1, ESM1, ESPL1, ESR2, ESS2, ESYT2, ESYT3, ETF1, ETFA, ETFB, ETFDH, ETNK2, ETNPPL, ETV4, ETV5, EVI5L, EXD3, EXO1, EXOC3,
EXOC3-AS1, EXOC5, EXOC7, EXOSC1, EXOSC4, EXOSC6, EXOSC8, EXOSC9, EXPH5, EXT2, F2RL1, F5, FA2H, FAAH, FAAH2, FAAP100, FAF1, FAH, FAHD1, FAHD2A, FAHD2B, FAM110C, FAM111B, FAM117A, FAM120A2P,
FAM120AOS, FAM120B, FAM124A, FAM131B, FAM13B, FAM149B1, FAM151B, FAM156A, FAM161B, FAM162A, FAM163A, FAM167A, FAM168B, FAM181B, FAM184B, FAM185A, FAM216A, FAM218A, FAM221A, FAM222B, FAM229B, FAM234B, FAM24B, FAM24B-CUZD1, FAM3A,
FAM47E-STBD1, FAM53A, FAM66B, FAM76A, FAM76B, FAM78B, FAM81A, FAM86B1, FAM86C1P, FAM86EP, FAM91A1, FANCA, FANCC, FANCD2, FANCF, FANCG, FANCI, FANCM, FARS2, FASTKD3, FAU, FAXC, FBF1, FBH1, FBL,
FBLN7, FBN2, FBP1, FBXL13, FBXL18, FBXL19-AS1, FBXL6, FBXL9P, FBXO16, FBXO17, FBXO2, FBXO45, FBXO46, FBXO47, FBXO5, FBXW9, FCHO1, FCHSD1, FDXACB1, FDXR, FEN1, FERMT3, FERRY3, FEZF1, FEZF2,
FGF1, FGF10, FGF12, FGF20, FGF22, FGGY, FHIP2B, FHIT, FHL2, FIG4, FIGNL1, FKBP15, FLCN, FLJ30679, FLJ36777, FLJ45513, FLT3, FLVCR1, FLVCR1-DT, FMC1, FMN1, FMO4, FMO5, FMOD, FN3KRP,
FNBP1L, FNDC3A, FNDC4, FNIP1, FOLH1, FOXD3, FOXF2, FOXK2, FOXN2, FOXO4, FOXP2, FOXRED2, FRAS1, FREM3, FRMD5, FRRS1, FTCDNL1, FTH1, FTSJ3, FUBP3, FXYD5, FYRD1, FYTTD1, FZD10, FZD5,
FZD8, G0S2, G6PD, GAA, GABPB2, GABRE, GADD45A, GALE, GALK2, GALNS, GALNT11, GALNT12, GALNT3, GALNT4, GALNT5, GALNTL6, GALR1, GANC, GAPVD1, GAR1, GAS5, GATA6, GATB, GATD1, GBA1LP,
GBGT1, GBP4, GCA, GCC1, GCC2, GCLC, GCSH, GDAP2, GDF5, GEMIN6, GEN1, GFER, GFM2, GFPT1, GFUS, GGACT, GGCX, GGH, GGN, GGPS1, GGT7, GIN1, GINM1, GINS1, GINS2,
GINS3, GINS4, GIPC1, GIT1, GJB2, GJC3, GK, GKAP1, GLB1L3, GLDC, GLDN, GLI4, GLIPR1L1, GLOD4, GLRB, GLRX5, GLS2, GLT1D1, GLT8D1, GLT8D2, GLYATL1, GMDS, GMEB2, GMIP, GMPPA,
GMPPB, GNAL, GNAZ, GNB1L, GNE, GNG3, GNG5, GNG7, GNMT, GNPDA1, GOLGA1, GOLGA2, GOLGA5, GOLGA7, GOLGA8A, GOLGB1, GON7, GPAM, GPATCH2, GPATCH3, GPATCH4, GPBP1L1, GPC2, GPC3, GPKOW,
GPM6A, GPM6B, GPN1, GPR107, GPR12, GPR135, GPR137B, GPR152, GPR161, GPR162, GPR173, GPR3, GPR39, GPR63, GPR83, GPRASP1, GPSM1, GPX1, GPX4, GPX8, GRAMD1C, GREB1L, GRIK1, GRIN3A, GRIP1,
GRIPAP1, GRK4, GRK6, GRM3, GRM8, GRN, GRPEL1, GRTP1, GRWD1, GSDMD, GSS, GSTM1, GSTM5, GSTO2, GTF2E1, GTF2F1, GTF2F2, GTF2H2C, GTF2H2C_2, GTF2H3, GTF2H5, GTF3C5, GTPBP10, GTPBP4, GTSE1,
GTSE1-DT, GUSBP2, GUSBP4, GUSBP5, GXYLT1, H19, H2AC11, H2AC14, H2AC15, H2AC16, H2AC20, H2AC8, H2BC10, H2BC11, H2BC14, H2BC15, H2BC18, H2BC21, H2BC26, H2BC5, H2BC6, H2BP1, H3C6, H3C7, H4C1,
H4C3, HAAO, HACD1, HACD3, HACD4, HACE1, HACL1, HAGH, HAP1, HAR1B, HARS1, HARS2, HAS1, HASPIN, HAUS2, HAUS5, HAVCR2, HAX1, HCAR1, HCG18, HCG25, HCG4, HCN3, HDAC1, HDAC11,
HDAC3, HDAC6, HDAC8, HDAC9, HDGFL3, HDHD2, HDHD3, HDIP1, HDX, HEBP1, HEBP2, HECTD2, HECTD3, HECTD4, HECW2, HELB, HELLS, HELZ2, HEMK2, HENMT1, HERC3, HERC5, HERC6, HES4, HEXIM2,
HFM1, HGS, HHIPL1, HIBADH, HIGD2A, HILPDA, HIRIP3, HIVEP2, HIVEP3, HJURP, HLA-H, HLA-L, HLCS, HLX, HMBS, HMCES, HMGA1, HMGA2, HMGB2, HMGCL, HMGCS1, HMGN2, HMGXB3, HMMR, HMSD,
HNRNPA1L2, HNRNPUL2, HNRNPUL2-BSCL2, HOMEZ, HOOK1, HOTTIP, HOXA13, HOXB5, HOXB9, HOXC13, HOXD1, HOXD9, HPCAL1, HPCAL4, HPGD, HPRT1, HPSE, HRAS, HRH1, HS1BP3, HS3ST1, HS3ST3A1, HS6ST3, HSBP1L1, HSCB,
HSD17B10, HSD17B12, HSD17B14, HSD17B7, HSD17B7P2, HSD52, HSDL1, HSDL2, HSF1, HSP90B1, HSPA12A, HSPA13, HSPA6, HSPB6, HSPBAP1, HSPBP1, HSPH1, HTR1E, HTR7P1, HTT, HYI, HYPK, IARS1, ICA1L, ICAM5,
ICE1, ICOSLG, IDH3B, IDH3G, IDNK, IDO1, IDS, IDUA, IFI27L2, IFIH1, IFIT5, IFITM2, IFNLR1, IFT22, IFT27, IFT52, IFT56, IFT70A, IFT70B, IFT81, IFT88, IGF1R, IGF2BP3, IGFBP6, IGHMBP2,
IGSF9, IGSF9B, IKBIP, IKBKB, IKBKE, IKZF5, IL10RB, IL12A, IL17D, IL17RB, IL17RC, IL21R, IL22RA1, IL7, ILDR2, IMMP1L, IMMP2L, IMPA1, IMPACT, INAFM1, INAVA, ING2, ING3, ING4, ING5,
INGX, INIP, INKA2, INO80, INO80C, INPP4B, INPP5J, INSM2, INSR, INSYN2A, INTS10, INTS14, INTS15, INTS4, INTS7, INTS8, INVS, IP6K1, IPMK, IPPK, IQCB1, IQGAP3, IRAG1-AS1, IRAK1, IRAK1BP1,
IRF6, IRF8, IRGQ, IRS4, IRX3, IRX4, ISG20L2, ISL1, ISL2, ISM1, ISM2, ISOC2, ISY1, ISY1-RAB43, ISYNA1, ITGA2, ITGB3, ITGB8, ITPR1, ITPR3, IVD, IWS1, IZUMO1, JAGN1, JAK2,
JAK3, JMJD1C, JMJD4, JOSD2, JPT2, JRKL, KANK1, KANK4, KAT6B, KATNAL2, KATNB1, KBTBD4, KBTBD8, KCNA1, KCNA4, KCNA6, KCNAB2, KCNC4, KCND1, KCNG3, KCNH1, KCNH7, KCNIP4, KCNJ3, KCNK13,
KCNN2, KCNQ4, KCNT2, KCNV1, KCTD10, KCTD13, KCTD14, KCTD15, KCTD17, KCTD18, KCTD19, KCTD5, KCTD7, KDELR3, KDM1A, KDM4A, KDM4D, KDM5B, KDM5D, KDM7A, KHDC1, KHDRBS2, KHSRP, KIAA0319, KIAA0408,
KIAA0513, KIAA0825, KIAA0930, KIAA1217, KIAA1549, KIAA1586, KIAA1614, KIAA1958, KICS2, KIF13B, KIF16B, KIF18B, KIF19, KIF20A, KIF20B, KIF23, KIF24, KIF26A, KIF27, KIF3B, KIF4A, KIF6, KIRREL3, KLC1, KLHDC4,
KLHDC9, KLHL22, KLHL26, KLHL27, KLHL3, KLHL32, KLHL36, KLHL8, KLKB1, KMT2C, KMT2E, KMT5A, KPNA2, KPNA5, KPNB1, KRABD4, KRAS, KRIT1, KRT10-AS1, KRT222, KRT31, KRT8, KRTCAP2, KXD1, L3MBTL1,
LACC1, LACTB, LAMA5, LAMTOR2, LAMTOR3, LAMTOR5, LANCL1, LARGE1, LARP1B, LARP7, LARS1, LARS2, LAYN, LBP, LCA5, LCMT1, LDAH, LDHC, LDHD, LDOC1, LEKR1, LENG1, LENG9, LEPROTL1, LETM1,
LETMD1, LGALS17A, LGALS8-AS1, LGI2, LGI3, LGMN, LHFPL1, LHPP, LHX2, LHX4, LIAS, LIAT1, LIF, LIG1, LIMA1, LIMK2, LIMS1, LIN52, LIN7C, LINC00028, LINC00111, LINC00115, LINC00240, LINC00310, LINC00324,
LINC00339, LINC00466, LINC00467, LINC00471, LINC00475, LINC00482, LINC00486, LINC00612, LINC01546, LINC01547, LINC01621, LINC02716, LINC02872, LINC02880, LINC02897, LINC02913, LINC03042, LINGO1, LIPG, LIPT1, LLGL1, LMAN2L, LMBRD2, LMF2, LMNTD2,
LMTK3, LNX1, LOC100128288, LOC100128531, LOC100129361, LOC100129518, LOC100129620, LOC100130093, LOC100130298, LOC100130451, LOC100130872, LOC100130987, LOC100131655, LOC100132352, LOC100133091, LOC100134368, LOC100134868, LOC100240735, LOC100268168, LOC100272217, LOC100287015, LOC100287042, LOC100287846, LOC100287944, LOC100288069,
LOC100288181, LOC100288974, LOC100289230, LOC100289361, LOC100499484, LOC100499489, LOC100505666, LOC100506178, LOC100506472, LOC100506474, LOC100507053, LOC100507250, LOC100507501, LOC100507557, LOC100652768, LOC148413, LOC150776, LOC151174, LOC155060, LOC283683, LOC283922, LOC284798, LOC285074, LOC339803, LOC344967,
LOC375196, LOC389332, LOC389705, LOC389765, LOC391322, LOC399815, LOC400548, LOC440028, LOC441242, LOC442497, LOC554206, LOC642846, LOC643387, LOC643542, LOC644145, LOC644656, LOC645513, LOC646762, LOC646999, LOC647323, LOC648987, LOC652276, LOC728024, LOC728084, LOC728323,
LOC728392, LOC728613, LOC728743, LOC728752, LOC728819, LOC729506, LOC730101, LOC730102, LOC81691, LONP1, LOXL1, LOXL4, LPAR2, LPCAT4, LPIN1, LPIN3, LPP, LPP-AS2, LRBA, LRCH2, LRFN2, LRGUK, LRIF1, LRIG2, LRP10,
LRP3, LRR1, LRRC14B, LRRC23, LRRC25, LRRC3, LRRC34, LRRC36, LRRC3B, LRRC40, LRRC41, LRRC42, LRRC49, LRRC57, LRRC61, LRRC71, LRRC75A, LRRC75B, LRRCC1, LRRIQ1, LRRK1, LRRK2, LRRN4CL, LRRTM3, LRTOMT,
LSG1, LSM1, LSR, LTA4H, LTAP1, LTB4R, LTBP1, LTO1, LTV1, LUZP2, LY6S-AS1, LY75, LY75-CD302, LY86, LYRM2, LYRM4, LYRM7, LYRM9, LYSET, LYSMD1, LZTFL1, MAF1, MAGED1, MAGEE2, MAGEF1,
MAGEH1, MAGI2, MALAT1, MAN1A2, MAN2B2, MANEA, MANEAL, MAP2K1, MAP2K2, MAP2K5, MAP3K10, MAP3K12, MAP3K20, MAP3K21, MAP3K4, MAP3K9, MAP4K2, MAP6D1, MAP9, MAPK4, MAPK9, MAPKAPK5, MARCHF1, MARCHF5, MARCKSL1,
MARK2P9, MATCAP2, MATN3, MATR3, MBD5, MBIP, MBLAC1, MBOAT2, MBTD1, MCC, MCCC2, MCEE, MCF2L, MCF2L2, MCFD2, MCM10, MCM3, MCM4, MCM5, MCM6, MCM8, MCMBP, MCMDC2, MCPH1, MCRIP1,
MCTP1, MCUB, MDGA2, MDM2, ME2, ME3, MEAF6, MECR, MED11, MED16, MED22, MED23, MED6, MED7, MED8, MEG3, MEGF11, MELK, MELTF, MERTK, MESP1, MESP2, METRN, METTL1, METTL14,
METTL18, METTL21A, METTL24, METTL25, METTL26, METTL27, METTL2A, METTL2B, METTL4, MEX3B, MFAP4, MFN1, MFSD1, MGAT2, MGC72080, MGMT, MIA3, MICAL1, MICAL2, MICALL2, MICOS10, MICOS10-NBL1, MICU2, MIDEAS, MIEN1,
MIER1, MIF4GD, MIMS1, MINAR1, MIPEP, MIPOL1, MIR1244-2, MIR1244-3, MIR1258, MIR1282, MIR1292, MIR1470, MIR152, MIR1539, MIR155HG, MIR185, MIR195, MIR199B, MIR2277, MIR3147, MIR3154, MIR3180-5, MIR3184, MIR31HG, MIR320A,
MIR34C, MIR3652, MIR3656, MIR3665, MIR3692, MIR423, MIR4279, MIR4322, MIR4453, MIR4453HG, MIR4476, MIR4482, MIR4638, MIR4651, MIR4683, MIR4710, MIR4738, MIR4754, MIR4767, MIR4787, MIR484, MIR564, MIR589, MIR596, MIR611,
MIR641, MIR648, MIR718, MIR9-1, MIR9-2, MIR933, MIS12, MIS18A, MIS18BP1, MISO1, MITD1, MKI67, MKRN2, MKS1, MMAA, MMAB, MMD, MMGT1, MMP2, MMP28, MMS19, MMUT, MND1, MNDA, MNMIP1
